Organism: Mus musculus
Source: MSigDB 2026.2.Mm, GO molecular function

Members (5):
- Atic (5-aminoimidazole-4-carboxamide ribonucleotide formyltransferase/IMP cyclohydrolase)
- Gch1 (GTP cyclohydrolase 1)
- Mthfd1 (methylenetetrahydrofolate dehydrogenase (NADP+ dependent), methenyltetrahydrofolate cyclohydrolase, formyltetrahydrofolate synthase)
- Mthfd2 (methylenetetrahydrofolate dehydrogenase (NAD+ dependent), methenyltetrahydrofolate cyclohydrolase)
- Mthfd2l (methylenetetrahydrofolate dehydrogenase (NADP+ dependent) 2-like)

Gene set: GOMF_CYCLOHYDROLASE_ACTIVITY
cyclohydrolase activity
Exact source: GO:0019238
